Cell type: Inhibitory neuron, Neocortex
Species: Homo sapiens
Database: CellMarker 2.0
Cell Ontology: CL:0008029
Papers: An atlas of cortical arealization identifies dynamic molecular signatures. Nature 2021 (PMID 34616070)
Tissue: Neocortex
Condition: normal

Marker genes (1):
- DLX6-AS1 (DLX6 antisense RNA 1): experiment (PMID 34616070)
